# CHAGOK1_LUNG

Organism: Homo sapiens
Source: Harmonizome dataset CCLE Cell Line Proteomics
Set type: cell line
Association: gene-cell line associations by differential expression of genes across cell lines
Measurement: protein expression by mass spectrometry

Non-Small Cell Lung Cancer cell line (Cancer Cell Line Encyclopedia)

Genes (355):
AKR1C3, ISCA1, CENPL, PIK3R3, SLC20A2, SPTY2D1, RFTN1, POLRMT, MTMR10, CCDC88A, CHCHD5, SLC9A1, SACK1D, ABCB6, FYTTD1, SCAPER, INTS6, ZNF706, SYNGR1, DAXX, STT3B, SCARB1, PCDHGC3, KRR1, TRAPPC5,
PPP2CB, KIF15, MATR3, DMAC2L, PTGS2, FAM204A, JMJD8, NFYB, PRPF4, RTKN, VMA22, FDFT1, CMAS, NGRN, WDR41, MAN2A2, STARD9, CLPTM1, AKR1B15, FBXO21, NIPSNAP1, PKM, POGLUT2, TTC12, RPL35,
VPS28, NEDD4, MYO9B, GOLGA4, ACTA2, RPTOR, BAZ2A, GOT2, DSG3, WDR48, EIF3I, HDGF, SPRR1B, FARP2, HSP90B1, RER1, PPP1R37, RETSAT, XPO4, TGFB1, UPRT, SLC12A9, PRRC2C, CPOX, GLIPR2,
DGKD, HOXB9, CNN1, MYO1G, TRMT1, POFUT2, GPX8, PREB, ATG101, PLEKHA1, FLCN, TRMU, FIBP, AGTRAP, PRDX4, AGK, RPL23A, NAA10, NDUFAF7, ZDHHC13, CHUK, NOL8, VDAC3, CHMP7, ICAM1,
SDF4, MTSS1, NCEH1, MGST1, UBE2J2, KDM1B, AQR, WTAP, SEPTIN10, NEFH, SPTBN1, CYP51A1, GLB1, WEE1, ZNF184, TSLIG3B, FAM185A, KIAA1217, OAS3, CIP2A, TPRG1L, CHTOP, SELENOO, HOOK3, AP2S1,
KDF1, POLDIP2, DARS2, DPH7, CTSH, SORBS1, ERCC8, METTL5, HTATIP2, SMARCD3, GNB1, MRPL24, CSRP3, SCCPDH, EHD4, THADA, RCL1, SPRED2, PEX16, DST, PWWP2A, KIFBP, IBTK, ARHGDIB, ALB,
FOXRED1, STUB1, HLA-A, DHX38, ACBD6, SLC25A46, GRB7, CFI, SLC4A1AP, BAZ2B, INO80, MYDGF, TRIM33, ATXN10, DCAF1, LXN, PLSCR3, TSPAN6, IGSF8, PARP4, RAB13, RUSF1, MAGED1, PANK1, SMC2,
VRK1, EEF1A1P5, CUX1, SRFBP1, UBR1, NEGR1, VSIR, CD82, UBR7, NUMBL, RBBP4, ARF3, NUBP1, USO1, PRMT3, FIP1L1, EGFL7, NCAPH2, HNRNPD, TRIM28, GNL3L, TMEM185B, DNAJA1, GSS, LMF2,
TRIM23, ASPSCR1, EIF2B2, MAN2C1, SET, CHLSN, CEP20, VPS25, KMO, BST1, SCP2, TUBB4A, KARS1, BICRAL, RIOK1, FAAP100, DPH1, PTPRS, PLD2, NUB1, PICALM, ATP5F1B, ABAT, ZNF451, MRPL20,
CBX8, ITGAV, PRRC2B, HSPA4L, DHX16, POGLUT1, GLUD2, DENND4B, RBM27, XRCC5, CHDH, ANAPC5, PSMD4, DNAJC21, ADAP1, DDB1, TRPV2, CNOT8, CPNE3, CLPTM1L, RANBP2, APP, AEBP2, APOBR, TMEM126A,
ALDH1A2, LIAT1, MTFP1, RAB9B, DHX9, RNASEH2B, CORO1A, NDC1, ATM, TMEM63A, MCU, PFKFB4, TMEM165, TIMP1, INPP5A, LTV1, CHP1, DDX6, AKAP11, SLC25A22, GOLM1, PSME3, NAT14, ERGIC3, RPL15,
BRMS1L, FOXK1, PFKFB2, EPB41L2, SLC25A10, GOLM2, CENPF, SYNE2, LIPT2, DEK, SENP3, LRP6, JAM3, RMP64, EBF4, MEIS1, RPS6KC1, PES1, URB1, CEACAM6, GBE1, SUGT1, GMPR2, C22orf39, HEATR5A,
CHEK1, MED23, PRKACB, CPNE7, DDX4, EEF1A2, TRMT5, FGFR1, ARHGAP30, LDLR, FEZ2, ARHGAP29, FMNL3, SPATS2L, MIDEAS, NIT1, PPIH, GBA1LP, FRMD5, NRG1, TMEM179B, MTRF1, HADHB, AKR1D1, RAB10,
FAM8A1, PRSS8, CDC5L, VEZF1, CHMP4C, PDK2, TRA2A, JMJD7, TEAD4, ARID4B, ZBTB10, GAPDHS, AFG2A, ATP2C1, HMGN1, MID1, PELO, CXCR4, TUBGCP6, LPXN, NDUFB10, BRD8, NDUFS7, FKBP2, UQCRC2,
DENND4C, RAD50, COX7A2L, TPBG, SYNE1

Link: https://depmap.org/portal/cell_line/CHAGOK1_LUNG
